uridine biosynthetic process
Gallus gallus, Gene Ontology annotations

The chemical reactions and pathways resulting in the formation of uridine, uracil riboside, a ribonucleoside very widely distributed but occurring almost entirely as phosphoric esters in ribonucleotides and ribonucleic acids.

Identifier: GO:0046109
Synonyms: uridine anabolism; uridine biosynthesis; uridine formation; uridine synthesis
Parent terms: is a uridine metabolic process; is a pyrimidine ribonucleoside biosynthetic process
Aspect: biological process
Evidence codes: IBA biological aspect of ancestor

Genes annotated directly (1):
- CDA (cytidine deaminase): involved in, IBA
